# sequence-specific DNA binding, bending

Organism: Saccharomyces cerevisiae S288C
Source: Gene Ontology annotations
Aspect: molecular function
Evidence codes: IDA direct assay; IPI physical interaction

The activity of binding selectively and non-covalently to DNA in a sequence-specific manner and distorting the original structure of DNA, typically a straight helix, into a bend, or increasing the bend if the original structure was intrinsically bent due to its sequence.

Genes annotated directly (1):
- ABF1 (DNA-binding protein ABF1): enables, IDA PMID:8206955

Complexes and other annotated entities (1):
- General transcription factor TFIIIB complex: enables, IPI PMID:9917387

Further genes annotated to more specific terms (1):
- MCM1 (transcription factor MCM1)

Identifier: GO:0044374
Synonyms: DNA bending involving sequence-specific DNA binding
Parent terms: is a DNA binding, bending; is a sequence-specific double-stranded DNA binding
Child terms with annotated genes: RNA polymerase II cis-regulatory region sequence-specific DNA binding, bending (1)
